NF-kappaB binding
Mus musculus, miEAA, miRPathDB GO Molecular function mature

microRNAs (3):
mmu-miR-1a-3p, mmu-miR-206-3p, mmu-miR-222-3p
